Gene set: ribonucleoside metabolic process
Species: Homo sapiens
Database: Harmonizome dataset GO Biological Process Annotations 2015
Description: The chemical reactions and pathways involving any ribonucleoside, a nucleoside in which purine or pyrimidine base is linked to a ribose (beta-D-ribofuranose) molecule. (Gene Ontology, GO_0009119)
Link: http://amigo.geneontology.org/amigo/term/GO:0009119
Set type: biological process

Genes (180):
NT5C2 NME5 MCCC2 QTRT2 SULT1E1 APOBEC3H NUDT9 SLC26A1 ATP6V0A2 DHODH SULT1A2 UMPS OCLN VPS9D1 TRMT61B OSGEP GUK1 UCKL1 ATP5F1E NSF NME8 UQCRC2 UPRT BAD ATP7A
LDHC RP2 SLC35B3 ATP6V1A PAPSS1 NME6 NDUFS1 AHCYL2 HMGCR CROT AHCY ADA ATP5F1C GMPS MTHFR ADCYAP1 BHMT2 IMPDH1 CTPS1 ENPP4 HPRT1 BHMT TGFB1 MSH2 TEFM
ATP5MGL DGUOK UQCRC1 MAT1A ATP5F1D NT5E SULT1C2 ATP5MC1 IMPDH2 UCK2 GMPR2 TP53RK ATP5F1A AK1 MAT2A ENPP1 CMPK1 ATP5PB MT-ATP8 PANK4 UPP2 CHCHD10 ACLY UQCRH ACACA
ATP5MG CTNS PANK3 SLC25A25 ATP6V1B1 AK2 ATP6V1B2 AMD1 MCEE SULT4A1 UPP1 MRI1 SURF1 QTRT1 BPNT1 DNMT3B NADK FXN ATP5ME ADSS2 PDE6B ADSL APIP APRT PPCDC
DMAC2L AK3 PDE6A STOML2 CAD SULT1C4 ADA2 ATP5MC3 ENTPD4 GNMT UQCRB ATP5MF DCAKD PANK2 NME1 PRPS2 PKLR ENTPD5 ATP5PF SLC26A2 PRTFDC1 PNP ACACB ALDOA ATP6V0A1
NME7 SULT2A1 NME4 AK5 APOBEC3F NT5C1A AMPD3 MLYCD OSGEPL1 NUDT18 AICDA APOBEC3G ACP3 SULT1B1 SLC25A13 ADSS1 AK9 ATP5F1B PRKAG2 PANK1 NUDT7 FIGNL1 COASY SULT2B1 PAPSS2
DPYD PTGDR NT5C3A NME3 MAPDA UCK1 TCIRG1 SLC35B2 ATP6V0A4 AHCYL1 APOBEC3C SULT1A1 CDA NIPSNAP2 CTPS2 MT-CO1 MAT2B ADK APOBEC1 ATP5MC2 PPCS ACOT7 MT-ATP6 NME9 MTAP
ATP5PD APOBEC2 DNMT3A MTO1 ATP5PO
